dicarboxylic acid transmembrane transporter activity
Dictyostelium discoideum, Gene Ontology annotations

Enables the transfer of dicarboxylic acids from one side of a membrane to the other. A dicarboxylic acid is an organic acid with two COOH groups.

Identifier: GO:0005310
Parent terms: is a carboxylic acid transmembrane transporter activity
Child terms with annotated genes: L-glutamate transmembrane transporter activity (1); C4-dicarboxylate transmembrane transporter activity (3)
Aspect: molecular function
Evidence codes: ISS sequence or structural similarity

Genes annotated directly (2):
- mcfT (mitochondrial 2-oxodicarboxylate carrier protein): enables, ISS
- ucpC (mitochondrial 2-oxoglutarate/malate carrier protein): enables, ISS

Further genes annotated to more specific terms (2):
mcfZ, mcfO
